# Nicotine Use Disorder

Organism: Homo sapiens
Source: DisGeNET, curated associations
Class: Mental or Behavioral Dysfunction

Associated genes (14):
- CYP2A6 (cytochrome P450 family 2 subfamily A member 6): score 0.31; CTD; 5 papers
- AHR (aryl hydrocarbon receptor): score 0.30; CTD; 1 papers
- BDNF (brain derived neurotrophic factor): score 0.30; CTD; 1 papers
- CHRNA3 (cholinergic receptor nicotinic alpha 3 subunit): score 0.30; CTD; 1 papers
- CHRNA5 (cholinergic receptor nicotinic alpha 5 subunit): score 0.30; CTD; 3 papers
- CHRNA7 (cholinergic receptor nicotinic alpha 7 subunit): score 0.30; CTD; 1 papers
- DRD2 (dopamine receptor D2): score 0.30; CTD; 1 papers
- IL6 (interleukin 6): score 0.30; CTD; 1 papers
- CXCL8 (C-X-C motif chemokine ligand 8): score 0.30; CTD; 1 papers
- LCP1 (lymphocyte cytosolic protein 1): score 0.30; CTD; 1 papers
- PLEKHG1 (pleckstrin homology and RhoGEF domain containing G1): score 0.30; CTD; 1 papers
- RPTOR (regulatory associated protein of MTOR complex 1): score 0.30; CTD; 1 papers
- LYSMD3 (LysM domain containing 3): score 0.30; CTD; 1 papers
- MIR218-2 (microRNA 218-2): score 0.30; CTD; 1 papers

UMLS: C0376384
